GO term: negative regulation of muscle atrophy
Species: Bos taurus
Database: Gene Ontology annotations
Description: Any process that stops, prevents, or reduces the frequency, rate, or extent of muscle atrophy.
Identifier: GO:0014736
Parent terms: is a regulation of muscle atrophy; is a negative regulation of muscle adaptation
Regulates: negatively regulates muscle atrophy
Aspect: biological process
Evidence codes: IEA electronic annotation

Genes annotated directly (1):
- NOL3 (nucleolar protein 3): involved in, IEA
